# kyphomelic dysplasia, Itai-Ikegawa type

Organism: Rattus norvegicus
Source: Alliance of Genome Resources disease annotations
Evidence codes: IEA electronic annotation

A bone development disease characterized by small thorax, bent long bones, short stature, and common facial dysmorphisms that has material basis in heterozygous mutation in the KIF5B gene on chromosome 10p11.

Associated genes (1):
- Kif5b (kinesin family member 5B): implicated via orthology, IEA based on KIF5B (Hsa)

Identifier: DOID:0070799
Synonyms: KDII
Parent terms: is a autosomal dominant disease; is a bone development disease; is a Craniofacial Abnormalities
